Gene set: TG(22:4(7Z,10Z,13Z,16Z)/18:4(6Z,9Z,12Z,15Z)/22:4(7Z,10Z,13Z,16Z))
Species: Homo sapiens
Database: Harmonizome dataset HMDB Metabolites of Enzymes
Link: http://www.hmdb.ca/metabolites/HMDB54856
Set type: metabolite
Association: protein-metabolite associations by manual literature curation
Measurement: association by literature curation

Genes (34):
- APOA1 (apolipoprotein A1)
- APOA4 (apolipoprotein A4)
- APOA5 (apolipoprotein A5)
- APOB (apolipoprotein B)
- APOC3 (apolipoprotein C3)
- APOE (apolipoprotein E)
- CD36 (CD36 molecule (CD36 blood group))
- CEL (carboxyl ester lipase)
- CES1 (carboxylesterase 1)
- CETP (cholesteryl ester transfer protein)
- CPT1A (carnitine palmitoyltransferase 1A)
- CPT1B (carnitine palmitoyltransferase 1B)
- CPT2 (carnitine palmitoyltransferase 2)
- DGAT1 (diacylglycerol O-acyltransferase 1)
- DGAT2 (diacylglycerol O-acyltransferase 2)
- LIPA (lipase A, lysosomal acid type)
- LIPC (lipase C, hepatic type)
- LIPE (lipase E, hormone sensitive type)
- LIPF (lipase F, gastric type)
- LIPG (lipase G, endothelial type)
- LPL (lipoprotein lipase)
- MGLL (monoglyceride lipase)
- MOGAT1 (monoacylglycerol O-acyltransferase 1)
- MOGAT2 (monoacylglycerol O-acyltransferase 2)
- MOGAT3 (monoacylglycerol O-acyltransferase 3)
- MTTP (microsomal triglyceride transfer protein)
- P4HB (prolyl 4-hydroxylase subunit beta)
- PLB1 (phospholipase B1)
- PNLIP (pancreatic lipase)
- PNLIPRP1 (pancreatic lipase related protein 1)
- PNLIPRP2 (pancreatic lipase related protein 2 (gene/pseudogene))
- PNPLA3 (patatin like domain 3, 1-acylglycerol-3-phosphate O-acyltransferase)
- PNPLA4 (patatin like domain 4, phospholipase and triacylglycerol lipase)
- SLC27A1 (solute carrier family 27 member 1)
